Gene set: Spondylometaphyseal dysplasia, 'corner fracture' type ORPHA:93315
Species: Homo sapiens
Database: Enrichr library Orphanet Augmented 2021
Set type: genes associated with a disease
Resource: http://www.orphadata.org/

Genes (102):
- AADAT (aminoadipate aminotransferase)
- ADAMTS12 (ADAM metallopeptidase with thrombospondin type 1 motif 12)
- ADAMTS7 (ADAM metallopeptidase with thrombospondin type 1 motif 7)
- ADCY6 (adenylate cyclase 6)
- ADGRL2 (adhesion G protein-coupled receptor L2)
- AMOTL2 (angiomotin like 2)
- ANTXR1 (ANTXR cell adhesion molecule 1)
- BCAR1 (BCAR1 scaffold protein, Cas family member)
- CALD1 (caldesmon 1)
- CAP2 (cyclase associated actin cytoskeleton regulatory protein 2)
- CCN1 (cellular communication network factor 1)
- CCN2 (cellular communication network factor 2)
- CD276 (CD276 molecule)
- CDH2 (cadherin 2)
- CHST3 (carbohydrate sulfotransferase 3)
- COL11A1 (collagen type XI alpha 1 chain)
- COL1A1 (collagen type I alpha 1 chain)
- COL27A1 (collagen type XXVII alpha 1 chain)
- COL2A1 (collagen type II alpha 1 chain)
- COL4A1 (collagen type IV alpha 1 chain)
- COL4A2 (collagen type IV alpha 2 chain)
- COL4A5 (collagen type IV alpha 5 chain)
- COL4A6 (collagen type IV alpha 6 chain)
- COL5A1 (collagen type V alpha 1 chain)
- COL5A2 (collagen type V alpha 2 chain)
- COL6A1 (collagen type VI alpha 1 chain)
- CPE (carboxypeptidase E)
- DAB2IP (DAB2 interacting protein)
- DOCK1 (dedicator of cytokinesis 1)
- DPYSL3 (dihydropyrimidinase like 3)
- DZIP1 (DAZ interacting zinc finger protein 1)
- EFNB3 (ephrin B3)
- ENAH (ENAH actin regulator)
- FARP1 (FERM, ARH/RhoGEF and pleckstrin domain protein 1)
- FAT1 (FAT atypical cadherin 1)
- FBXL7 (F-box and leucine rich repeat protein 7)
- FERMT2 (FERM domain containing kindlin 2)
- FIGN (fidgetin, microtubule severing factor)
- FKBP10 (FKBP prolyl isomerase 10)
- FLNC (filamin C)
- FN1 (fibronectin 1)
- FNDC4 (fibronectin type III domain containing 4)
- FRAS1 (Fraser extracellular matrix complex subunit 1)
- FSTL1 (follistatin like 1)
- FZD7 (frizzled class receptor 7)
- GJA1 (gap junction protein alpha 1)
- GLI2 (GLI family zinc finger 2)
- GLI3 (GLI family zinc finger 3)
- GPC6 (glypican 6)
- GPR161 (G protein-coupled receptor 161)
- GPX8 (glutathione peroxidase 8 (putative))
- IGDCC4 (immunoglobulin superfamily DCC subclass member 4)
- KIF7 (kinesin family member 7)
- KIRREL1 (kirre like nephrin family adhesion molecule 1)
- LAMB1 (laminin subunit beta 1)
- LAMB2 (laminin subunit beta 2)
- LAMC1 (laminin subunit gamma 1)
- LIFR (LIF receptor subunit alpha)
- LRIG3 (leucine rich repeats and immunoglobulin like domains 3)
- LRP4 (LDL receptor related protein 4)
- MAGI1 (membrane associated guanylate kinase, WW and PDZ domain containing 1)
- MAP1B (microtubule associated protein 1B)
- MATN3 (matrilin 3)
- MEX3A (mex-3 RNA binding family member A)
- MFAP2 (microfibril associated protein 2)
- MID1 (midline 1)
- MMP2 (matrix metallopeptidase 2)
- MPDZ (multiple PDZ domain crumbs cell polarity complex component)
- MYH10 (myosin heavy chain 10)
- MYO1B (myosin IB)
- NAV2 (neuron navigator 2)
- NES (nestin)
- NFATC4 (nuclear factor of activated T cells 4)
- OBSL1 (obscurin like cytoskeletal adaptor 1)
- PCDH18 (protocadherin 18)
- PCGF2 (polycomb group ring finger 2)
- PLS3 (plastin 3)
- PRTG (protogenin)
- PTPN21 (protein tyrosine phosphatase non-receptor type 21)
- PTPRG (protein tyrosine phosphatase receptor type G)
- PXDN (peroxidasin)
- RAI14 (retinoic acid induced 14)
- RBFOX2 (RNA binding fox-1 homolog 2)
- RHBDF1 (rhomboid 5 homolog 1)
- RND3 (Rho family GTPase 3)
- ROBO1 (roundabout guidance receptor 1)
- SERPINH1 (serpin family H member 1)
- SFRP1 (secreted frizzled related protein 1)
- SH3PXD2B (SH3 and PX domains 2B)
- SLIT2 (slit guidance ligand 2)
- SMARCA1 (SNF2 related chromatin remodeling ATPase 1)
- SMO (smoothened, frizzled class receptor)
- STC2 (stanniocalcin 2)
- SYDE1 (synapse defective Rho GTPase activating protein 1)
- TEAD1 (TEA domain transcription factor 1)
- TEAD2 (TEA domain transcription factor 2)
- TENM3 (teneurin transmembrane protein 3)
- TJP1 (tight junction protein 1)
- TMEM47 (transmembrane protein 47)
- TMEM98 (transmembrane protein 98)
- TUSC3 (tumor suppressor candidate 3)
- YAP1 (Yes1 associated transcriptional regulator)
